GO term: positive regulation of glycolytic process through fructose-6-phosphate
Species: Rattus norvegicus
Database: Gene Ontology annotations
Description: Any process that activates or increases the frequency, rate or extent of glycolytic process through fructose-6-phosphate.
Identifier: GO:1904540
Synonyms: positive regulation of glycolysis through fructose-6-phosphate; up regulation of glycolysis through fructose-6-phosphate; up regulation of glycolytic process through fructose-6-phosphate; up-regulation of glycolysis through fructose-6-phosphate; up-regulation of glycolytic process through fructose-6-phosphate; upregulation of glycolysis through fructose-6-phosphate
Parent terms: is a positive regulation of glycolytic process
Regulates: positively regulates glycolytic process through fructose-6-phosphate
Aspect: biological process
Evidence codes: IMP mutant phenotype

Genes annotated directly (1):
- Pfkfb1 (6-phosphofructo-2-kinase/fructose-2,6-biphosphatase 1): involved in, IMP PMID:12230553
